Organism: Candidozyma auris
Source: Gene Ontology annotations
Aspect: biological process
Evidence codes: IEA electronic annotation

Genes annotated directly (3):
- B9J08_000109: acts upstream of or within, IEA
- B9J08_000353: acts upstream of or within, IEA
- B9J08_002701: acts upstream of or within, IEA

Further genes annotated to more specific terms (2):
B9J08_001611, B9J08_002819

GO term: endoplasmic reticulum unfolded protein response
The series of molecular signals generated as a consequence of the presence of unfolded proteins in the endoplasmic reticulum (ER) or other ER-related stress; results in changes in the regulation of transcription and translation.
Identifier: GO:0030968
Synonyms: ER unfolded protein response; erUPR
Parent terms: is a response to endoplasmic reticulum stress; is a intracellular signal transduction; part of cellular response to unfolded protein
Child terms with annotated genes: IRE1-mediated unfolded protein response (2)
